# HEPATOCELLULAR CARCINOMA

Organism: Homo sapiens
Source: Enrichr library GWAS Catalog 2025
Set type: genes mapped to variants associated with a trait
Resource: https://www.ebi.ac.uk/gwas

Genes (10):
C2 EFCAB11 GLB1 GRIK1 HLA-DQA1 HLA-DRB1 KIF1B MICA PGD UBE4B
